Transcription factor: ZNF692 (zinc finger protein 692)
Species: Homo sapiens
Database: ChEA3 tissue library, osteoblast
Content: genes co-expressed with the factor in samples of this tissue

Co-expressed genes (300):
CLK2, LCAT, LENG8, NSUN5P1, YJEFN3, NXF1, CDK5RAP3, MAN2C1, RHBDL1, STX16, RP4-583P15.15, PILRB, CCNL2, TEPSIN, LIME1, AP1G2, GLI4, ZNF276, SPPL2B, FAM156A, MAPK8IP3, NPIPA1, TNK2, HDAC10, ZNF767P,
SNRNP70, AGAP6, GABBR1, TEN1-CDK3, TBC1D3L, MICALL2, ACIN1, TUBGCP6, ASIC3, LPAR2, AHSA2P, BTBD19, S100A1, GBA2, TUBG2, HCN3, EME2, AGAP4, TMEM175, ZGLP1, LUC7L, PABPC1L, IDUA, TAFAZZIN, EP400P1,
HOOK2, FAM193B, SLC26A10P, SH2B1, MMP25, RHBDF1, MZF1, SLC12A4, RP4-800G7.2, TTLL3, SEC31B, CSAD, ZNF862, TAF1C, DTX3, VPS9D1, CHKB, LAT, NEURL4, CLDN15, DMWD, LTB4R, RBM6, D2HGDH, KHDC4,
PKD1P6, INPPL1, FHIP1B, STK36, MATCAP1, ACAD8, DXO, KIFC2, GNB3, HSF4, ADAMTS13, ZBTB48, AKAP17A, RP13-104F24.1, LTB4R2, NPDC1, AC234582.1, RP11-793H13.10, RP13-104F24.3, GGA3, IFFO1, IL18BP, RBM5, FADS3, RP5-966M1.6,
DMPK, SRSF5, INTS3, APBB3, AC138969.4, UBE2G2, RP11-419C5.2, NRBP2, HERC2P2, PAQR6, TMEM63A, ECHDC2, CATSPERH, RP11-949J7.8, CALML6, VARS2, MBD6, GBA1LP, FCHSD1, ZMIZ2, RECQL5, NDST2, MBD1, CH17-5A7.1, CCDC154,
ZNF251, GOLGA8B, PKD1P1, MAST2, RABL2B, SGSM3, INHA, ASB16, SH3GLB2, ACAP3, VAMP1, SRSF6, ACAD11, RP11-574K11.31, MST1P2, FAM219B, MSL1, GSDMB, NEIL1, KAT2A, RP11-5A19.5, PAN2, SRRM2, OGT, ZNF211,
SIRT7, ZFTRAF1, SUPT7L, ITIH4, ARGLU1, AGER, SUGP2, TRPV1, FAM229A, ABCC5, WASH6P, SYNGAP1, ZNF337, MYL5, ZNF316, TMEM198B, PHLDB1, EZH1, CCDC78, ADCY6, MST1, GS1-393G12.13, PLXNA3, LZTR1, FLYWCH1,
MAN2A2, MROH6, CALCOCO1, DYNLT4, IKBKB, CROCC, AFG3L1P, CES4A, NSUN5P2, ACCS, NISCH, LY6G5B, KMT2B, GDPD3, CCDC159, RSRP1, CC2D1A, TSNAXIP1, LMNTD2, GRIPAP1, RP11-384K6.6, AP000347.2, BAZ2A, CDK10, ACAD10,
ALS2CL, TMEM198, STIMATE-MUSTN1, BRICD5, KLHL17, TBC1D3B, SMARCD3, MTMR11, ANKZF1, CDK3, WASH5P, FHIP2B, TTC31, SPG7, RP11-206L10.2, MAMDC4, PARP6, CYTH2, CLASRP, ZNF783, MRNIP, DGKQ, STAG3L5P, SETD4, PLK3,
CEL, PNISR, CYP2D6, MINK1, SFSWAP, SLC23A3, PLXNB2, ABCD4, ROBO3, USP21, MST1L, HPX, GIGYF1, FBF1, STK11IP, TRIM52, POLG2, CLSTN3, GTPBP2, TRPM4, ANKRD13D, GCNA, RP11-1212A22.4, DCAF8, KHNYN,
RABL2A, YJU2B, ZDHHC8, CRAMP1, PRICKLE4, DNASE1L2, THTPA, IZUMO4, CCDC120, RP11-927P21.5, USP20, ATXN2L, GTF2IP20, NPEPL1, ENGASE, TMEM259, RPL32P3, FBXL8, TMEM234, SGSM2, HDAC7, PRSS53, AGAP5, PRPF40B, PIGG,
OSBPL7, CBLN3, RP11-958N24.1, CAMTA2, CD27, PHYKPL, NBPF15, QRICH2, BDH2, PBX2, PPIL2, SRSF11, LDLRAD2, POGZ, PLA2G6, RXRB, ATAT1, SYNE4, RNF207, ACADVL, DPH7, WSB1, WASH2P, HEMK1, ARMH1
